rno-miR-1188-5p
Rattus norvegicus, miRDB v6.0

Method: targets predicted by MirTarget, scored from 50 to 100; a score above 80 is most likely real

Predicted targets, score 80 to 90 (18):
- Cap1 (cyclase associated actin cytoskeleton regulatory protein 1)
- Igbp1 (immunoglobulin binding protein 1)
- S100a7l2 (S100 calcium binding protein A7 like 2)
- G6pc1 (glucose-6-phosphatase catalytic subunit 1)
- Gjd2 (gap junction protein, delta 2)
- Nhlh2 (nescient helix loop helix 2)
- Exosc2 (exosome component 2)
- Prep (prolyl endopeptidase)
- Acly (ATP citrate lyase)
- Dnal4 (dynein, axonemal, light chain 4)
- Cxhxorf38 (similar to human chromosome X open reading frame 38)
- Shprh (SNF2 histone linker PHD RING helicase)
- Kif16b (kinesin family member 16B)
- Atxn3 (ataxin 3)
- Usp9x (ubiquitin specific peptidase 9, X-linked)
- B3galt6 (Beta-1,3-galactosyltransferase 6)
- Calcoco1 (calcium binding and coiled coil domain 1)
- Eif2s3 (eukaryotic translation initiation factor 2 subunit gamma)

Predicted targets, score 90 to 100 (10):
Adh6, Chn1, Gabrb1, Gpr83, Irx4, Klhl4, Mea1, Ppm1l, Sorbs2, Zfp46
